Organism: Homo sapiens
Source: ChEA3 tissue library, heart
Content: genes co-expressed with the factor in samples of this tissue

Co-expressed genes (300):
KANSL1L, GAPVD1, PGAP1, C2CD3, ZFP30, NUP43, PPP1R15B, CEP78, KNTC1, MRRF, CPSF2, GNRHR2, HEATR1, SLC39A9, ERCC6L, GPR135, POLR1A, YLPM1, CD302, ACAD10, ZNF747, MECP2, DRICH1, RP11-477G18.1, BAK1P1,
RXYLT1, IRAK2, RWDD2A, NOXA1, GPAA1P2, POLR2H, GPATCH3, TRIM11, TBL1X, CERS4, C19orf44, AC005154.7, PLEKHG2, NAE1, ZC3H18, TADA2B, SEC23B, CSF2RB, VPS13C, RP11-111M22.2, NSMCE1, HOMER3, GOLGB1, MTRNR2L3, VEPH1,
RAB40B, KHNYN, CBX2, MTCO1P12, FCN3, ARIH1, RRAGC, ASTN2, PKNOX1, ZNF611, HMGN2, AFDN, PRKAG1, PIK3C2A, NPM1P17, TOP1, SELENOS, MAST4, MAGT1, CFAP68, IL17RA, WDFY3, JMJD1C, NAV1, ZNF429,
TYRO3, ABCC5, KLF12, ATAD2B, PRPSAP1, CEP192, CSRNP3, RAPGEF6, BLTP1, CEP350, ERBB4, ADIPOR1, MYO9A, RALGAPA1P1, RANBP17, DGKH, AL023806.1, RTTN, PSMD4, LRRFIP2, ZNF254, BIRC6, ADGRL3, CNTLN, ZNF471,
KIAA0825, GAS2L3, TBC1D32, TIGD1, MTRNR2L6, ZNF81, IL1RAPL1, EFCAB6, TNRC6B, REV3L, ZNF141, SYDE2, LRRTM3, ERVW-1, CCDC30, MTRFR, CFAP221, PPP1R9A, CENPC, CNTRL, FAM111B, TBX20, MLH3, SMG1P3, IRS4,
ERCC6L2, ZNF726, CRYBG3, TUT4, EPPIN, SLC60A2, ZNF776, N4BP2, GTF2F2P1, CCDC144BP, KMT2C, HELB, MBD5, BDP1, PCM1, MPHOSPH9, ZBED6, DNAH11, DOP1A, C4BPB, MTRNR2L8, ANKRD36, ATF7IP, SETX, CCDC88A,
ZNF782, KYNU, ZNF426, ZNF704, ANKRD36C, DLG2, ZNF644, TMC2, SLC22A25, ZNF562, ZFX, RAPGEF2, RP11-1264N5.1, CCDC122, ZNF594, SPATA6L, POU5F2, DVL1, RICTOR, PDS5B, STAG1, TAS2R15P, ZNF445, SETD2, PRLR,
PCDHA4, AC000367.1, CLDN20, ZNF91, GPR18, SOX5, XRCC2, RAD51B, APC, INTU, FAT4, ZFP14, IYD, TAS2R19, LUC7L2, SENP7, PYGO1, ZNF250, RP11-455G16.1, QSER1, FBXL2, LRRC37A4P, NIPBL, ZKSCAN3, RP11-10L12.2,
ZNF99, QRSL1P3, ESCO2, CDKAL1, APOL4, LATS1, FAM135A, UTRN, TCEANC2, NR2C2, ZNF460, AGO3, PEG3, SPEF2, ZNF543, GPRIN3, EFHC1, EFCAB13, AC003989.4, PTBP2, ZC3H11D, ZNF407, LRRTM2, CDKL5, RP11-203I2.2,
SCAF8, RP11-311B14.1, GPSM2, ZFYVE16, STK33, ZNF292, ATM, ZNF660, HNRNPA1P54, LNPEP, PSMD10P1, LCLAT1, TAS2R30, ZNF652, BARD1, RP11-536C10.3, LPP, BTBD7, RBL1, RAB11FIP1P1, KLRD1, LRP6, FBXO15, TASOR, ZBTB8B,
CNKSR3, UGT1A1, RP11-263K4.1, ARID2, CHD9, UBN2, RP1-76C18.1, RALGAPA1, PDE6A, ZNF26, BPTF, METTL25, GDAP2, STK3, MACF1, AKR1B15, ANKRD50, HSPD1P11, LINC02898, VCP, SHC4, KAT6B, SCAF11, NBAS, GPATCH2,
ZNF678, CSMD3, ZNF451, DELEC1, ZNF780A, CCDC171, ZNF483, KDM5A, PALM2AKAP2, TAS2R18P, CYB5R5, PATE4, OMG, UBR1, SERPINA10, CLEC2D, CEP43, ZNF333, RLF, IQCF3, DENND4C, ZNF44, PBX1, FRMD4B, PANK3

Transcription factor: TET2 (tet methylcytosine dioxygenase 2)
